Larsen-like syndrome B3GAT3 type
Mus musculus, Alliance of Genome Resources disease annotations

A syndrome that is characterized by laxity, dislocations and contractures of the joints, short stature, foot deformities (e.g. clubfeet), broad tips of fingers and toes, short neck, dysmorphic facial features (hypertelorism, downslanting palpebral fissures, upturned nose with anteverted nares, high arched palate) and various cardiac malformations and has material basis in homozygous mutation in the B3GAT3 gene on chromosome 11q12.

Identifier: DOID:0080575
Synonyms: autosomal recessive Larsen syndrome; JDSCD; Larsen syndrome, recessive; Larsen syndrome, recessive type; multiple joint dislocations, short stature, and craniofacial dysmorphism with or without congenital heart defects; multiple joint dislocations, short stature, craniofacial dysmorphism, and congenital heart defects
Parent terms: is a autosomal recessive disease; is a congenital heart disease; is a Larsen-Like Syndromes; is a Growth Disorders; is a Craniofacial Abnormalities
Evidence codes: IEA electronic annotation

Associated genes (1):
- B3gat3 (beta-1,3-glucuronyltransferase 3): implicated via orthology, IEA based on B3GAT3 (Hsa)
